Organism: Homo sapiens
Source: MSigDB 2026.2.Hs, KEGG legacy pathways

Members (87):
TFRC, CD4, IL1A, CSF1, HLA-DRA, GP1BB, IL6, IL4R, CD1D, FLT3LG, HLA-DRB4, HLA-DRB5, CD3E, CSF2, CD1B, CD37, HLA-DRB3, FCER2, IL2RA, CD7, IL6R, CD9, CSF3R, IL7R, CD34,
ITGAM, TNF, IL3RA, ITGA4, CD8B, ITGA2B, ITGA1, TPO, IL11RA, CD36, DNTT, CD3D, IL7, KITLG, THPO, IL1R2, CD44, ITGA6, CD14, CR1, IL1B, IL5, CSF3, IL1R1, EPO,
CD19, ITGA3, IL3, HLA-DRB1, ITGB3, FLT3, CD1C, IL9R, GP1BA, CD1E, GYPA, IL5RA, EPOR, ITGA5, CD5, CD2, ANPEP, IL4, CD22, GP5, MS4A1, CD1A, CD59, KIT, GP9,
FCGR1A, ITGA2, IL11, CD33, CSF2RA, CD38, CR2, CD3G, CD55, CSF1R, MME, CD8A

Set: KEGG_HEMATOPOIETIC_CELL_LINEAGE
Hematopoietic cell lineage. Blood-cell development progresses from a hematopoietic stem cell (HSC), which can undergo either self-renewal or differentiation into a multilineage committed progenitor cell: a common lymphoid progenitor (CLP) or a common myeloid progenitor (CMP). A CLP gives rise to the lymphoid lineage of white blood cells or leukocytes-the natural killer (NK) cells and the T and B lymphocytes. A CMP gives rise to the myeloid lineage, which comprises the rest of the leukocytes, the erythrocytes (red blood cells), and the megakaryocytes that produce platelets important in blood clotting. Cells undergoing these differentiation process express a stage- and lineage-specific set of surface markers. Therefore cellular stages are identified by the specific expression patterns of these genes.
Exact source: hsa04640
